# FKBP14

Organism: Homo sapiens
Source: Harmonizome dataset Pathway Commons Protein-Protein Interactions
Set type: interacting protein
Association: protein-protein associations from low-throughput or high-throughput protein-protein interaction data
Measurement: association by data aggregation

FK506 binding protein 14, 22 kDa. The protein encoded by this gene is a member of the FK506-binding protein family of peptidyl-prolyl cis-trans isomerases. The encoded protein is found in the lumen of the endoplasmic reticulum, where it is thought to accelerate protein folding. Defects in this gene are a cause of a type of Ehlers-Danlos syndrome (EDS). Both a protein-coding variant and noncoding variants are transcribed from this gene. [provided by RefSeq, Mar 2012] (NCBI Entrez Gene Database, 55033)

Genes (18):
GSK3B DNAJA2 MCM7 RBBP4 NASP POLR2E ELAVL1 HNF1A RBBP7 HNF4A NPM1 MCM4 H4C6 MCM6 DAXX MCM2 HAT1 ASF1A

Link: http://www.ncbi.nlm.nih.gov/gene/55033
